GO term: oxo-acid-lyase activity
Species: Xenopus tropicalis
Database: Gene Ontology annotations
Description: Catalysis of the cleavage of a C-C bond by other means than by hydrolysis or oxidation, of a 3-hydroxy acid.
Identifier: GO:0016833
Synonyms: oxo-acid lyase activity; oxoacid lyase activity
Parent terms: is a carbon-carbon lyase activity
Child terms with annotated genes: hydroxymethylglutaryl-CoA lyase activity (2); (R,S)-4-hydroxy-2-oxoglutarate aldolase activity (1); N-acetylneuraminate lyase activity (1); (S)-citramalyl-CoA lyase activity (1); tRNA-4-demethylwyosine synthase activity (1); (4S)-4-hydroxy-2-oxoglutarate aldolase activity (1)
Aspect: molecular function
Evidence codes: IEA electronic annotation

Genes annotated directly (2):
- hmgcl (3-hydroxy-3-methylglutaryl-CoA lyase): enables, IEA
- hmgcll1 (3-hydroxy-3-methylglutaryl-CoA lyase like 1): enables, IEA

Further genes annotated to more specific terms (4):
clybl, hoga1, npl, tyw1
